# Atherosclerosis

Organism: Homo sapiens
Source: Harmonizome dataset HuGE Navigator Gene-Phenotype Associations
Set type: phenotype
Association: gene-phenotype associations by automated GWAS curation
Measurement: genetic association by text-mining

Genes (489):
ABCA1, ABCA4, ABCC1, ABCG1, ABCG2, ABCG4, ABCG5, ABCG8, ABO, ACE, ACKR2, ACSM2B, ACTA1, ACY3, ADAM10, ADAM33, ADAM8, ADD1, ADGRE1, ADH1B, ADH1C, ADH4, ADIPOQ, ADIPOR1, ADIPOR2,
ADORA2A, ADORA2B, ADRB1, ADRB2, ADRB3, AGER, AGT, AGTR1, AGTR2, AHSG, AKR1C4, AKT1, ALDH2, ALOX12, ALOX15, ALOX5, ALOX5AP, AMPD1, AMPD2, ANGPTL4, ANLN, AOAH, APCS, APOA1, APOA2,
APOA4, APOA5, APOB, APOC1, APOC2, APOC3, APOE, APOL1, ARHGEF10, ARMS2, AS3MT, ATG9B, ATP10D, BHMT, BHMT2, BRAP, BUD13, C2, C3, C5, CACNA1H, CAMTA1, CANT1, CAPN10, CAPN5,
CARD8, CAV1, CAV2, CBS, CCDC88C, CCL11, CCL2, CCL5, CCN2, CCR2, CCR5, CD14, CD36, CD40, CD40LG, CD86, CDH13, CDKAL1, CDKN1A, CDKN1C, CDKN2A, CDKN2B, CDKN2B-AS1, CEL, CETP,
CFH, CHEK2, CHRNA3, CHRNA5, CHUK, COL4A1, COMT, CPE, CPS1, CPT1A, CRP, CTH, CX3CL1, CX3CR1, CXCL12, CXCL16, CXCL8, CYBA, CYP11B1, CYP11B2, CYP17A1, CYP1A1, CYP1B1, CYP21A2, CYP26B1,
CYP2C19, CYP2C8, CYP2C9, CYP2E1, CYP2J2, CYP3A5, DDAH2, DMPK, DPP4, DRD2, EBF1, EDN1, EDNRA, EDNRB, EFEMP1, ELN, ENPP1, ERCC2, ERCC5, ERCC6, ESR1, ESR2, F12, F13A1, F13B,
F2, F3, F5, F7, F8, FABP2, FBLN5, FCGR2A, FEM1A, FEM1B, FGA, FGB, FGF21, FGG, FOXN3, FOXO1, FTO, FUT3, G6PC2, GATA2, GCG, GCK, GCKR, GCLM, GGCX,
GH1, GHR, GHRL, GJA4, GNAS, GNB3, GP1BA, GP6, GPR132, GPR180, GRK4, GSTM1, GSTO1, GSTO2, GSTP1, GSTT1, GYS1, H6PD, HCG26P1, HDAC9, HFE, HHEX, HLA-DQA1, HLA-DQB1, HLA-DRB1,
HMCN1, HMGCR, HMOX1, HNF1A, HNF4A, HP, HSD11B2, HSPA1A, HTR2A, HTRA1, ICAM1, ID3, IFNG, IFNGR1, IFNGR2, IGF1, IGF2, IGF2-AS, IGF2BP1, IGF2BP2, IGFBP1, IGFBP2, IGFBP3, IKBKG, IL10,
IL13, IL18, IL1A, IL1B, IL1R1, IL1R2, IL1RN, IL4, IL6, IL6R, IL6ST, INSIG1, INSIG2, INSR, IRAK1, IRAK4, IRF5, IRF8, IRS1, IRS2, ITGA2, ITGA4, ITGB2, ITGB3, ITIH3,
KCNJ11, KCNK1, KCNK2, KIF6, KL, KLF14, KLF5, KLKB1, LBP, LCAT, LCT, LDLR, LEP, LEPR, LIMK1, LIPC, LIPG, LMNA, LPA, LPL, LRP1, LRP5, LRRC31, LSAMP, LTA,
LTA4H, LTB, LY86, MAOA, MAPT, MASP2, MBL2, MC4R, MEF2A, MEFV, MIA3, MIF, MIR491, MLXIPL, MME, MMP1, MMP12, MMP14, MMP2, MMP3, MMP7, MMP9, MOK, MPO, MRPL10,
MS4A2, MSH3, MSR1, MT-TL1, MT-TL2, MT2A, MTHFD1, MTHFD1L, MTHFR, MTNR1B, MTPAP, MTR, MTRR, MTTP, MYH15, MYO7A, NAT2, NAT8, NCF1, NCOA2, NFE2L2, NFKB1, NFKB2, NFKBIA, NFKBIB,
NFKBIE, NOD2, NOS1, NOS1AP, NOS3, NPPA, NPPB, NPR3, NPY, NQO1, NR1H2, NR1H4, NR3C1, NR3C2, NUMB, OGG1, OLFML2B, OLR1, OR13G1, P2RY1, PAFAH1B1, PAFAH2, PALLD, PAX6, PCK1,
PCSK9, PDE4D, PDGFB, PDYN, PECAM1, PHACTR1, PKD1, PKD2L1, PLA2G7, PLAT, PLEKHA1, PLEKHA7, PLTP, PNP, PNPLA3, PON1, PON2, PON3, POSTN, PPARA, PPARD, PPARG, PPARGC1A, PPP2R2B, PRELID2,
PRIMA1, PRKAA1, PRKAA2, PRKAB1, PRKAB2, PRKAG1, PRKAG2, PRKAG3, PRKCH, PSMA6, PSRC1, PTGR1, PTGS1, PTGS2, PTPN1, PTPN22, PTPRD, RET, RETN, RGS2, RGS9, RGS9BP, ROS1, RPN1, RYR3,
S1PR1, S1PR2, SAA1, SCAP, SCARB1, SCNN1A, SCNN1B, SCNN1G, SELE, SELENOS, SELP, SELPLG, SERPINA1, SERPINE1, SHBG, SIAE, SLC11A1, SLC17A3, SLC2A1, SLC2A2, SLC2A4, SLC2A9, SLC30A8, SLC6A13, SMAD3,
SNX19, SOD2, SOD3, SORCS1, SPOCK1, SPP1, SREBF1, SREBF2, SSTR2, STAT4, TAS2R50, TCF7L2, TCN1, TCN2, TERC, TERT, TFPI, TFPI2, TGFB1, THBD, THBS1, THEM4, TIMP2, TLR2, TLR4,
TLR7, TLR9, TMEM258, TNC, TNF, TNFAIP3, TNFRSF10A, TNFRSF10C, TNFRSF1A, TNFRSF1B, TNFSF4, TNNT2, TPO, TRAF1, TREH, TRIB3, UCP1, UCP2, UCP3, UGT1A, USF1, VAMP3, VAMP8, VCAM1, VDR,
VEGFA, VEGFB, VKORC1, VWF, WNK1, WNK4, WRN, WWTR1, XBP1, XRCC1, ZNF202, ZNF366, ZNF627, ZPR1
